Organism: Homo sapiens
Source: Enrichr library TargetScan microRNA 2017
Set type: predicted targets of a microRNA
Resource: http://www.targetscan.org/

Genes (527):
SNX22, CLEC18B, SECISBP2, GCNT2, TNFRSF11A, ENDOD1, ANKLE2, MAN1B1, CLIP2, ZDHHC3, NUP58, ZNF678, HNF4A, ADCY2, GPR180, CDH4, RREB1, ST8SIA1, FGFR3, SH3PXD2A, GABRE, LDLRAD2, SLC35B4, EGFR, ZNF667,
RHPN1, DRC8, STXBP4, RBM3, ALDH5A1, TJP2, GPIHBP1, ZNF585A, GFRA1, FBLN7, CPLANE2, SORL1, FZD9, ACTN1, RUSF1, ANKRD33B, LINC01600, TSPAN3, NEURL1B, FGF13, NAV1, PTPRO, LRRC19, KY, VCAN,
KDM4A, ENGASE, PPP6R3, CLEC18A, TOLLIP, WDR76, FAM8A1, STK17B, GARIN5B, LRATD2, WSCD2, CCDC127, NATD1, NFKBIB, PPM1F, DIABLO, RBM19, TNFRSF8, MANBA, MYADM, C2CD2, ERC1, RPH3AL, TCP11L1, PRKCA,
MSI2, TMED1, IQCE, SEC61A2, DCAF7, RBFOX3, SLC18A3, UNKL, TRAF4, STAM, MECP2, GAA, LINGO4, LGI4, ZNF17, DPY19L1, RNF114, LHFPL2, MTG2, KLK2, ZFTRAF1, TENM1, TOM1L2, ARFGAP1, CEP350,
HMGA2, PARVA, NDOR1, UGGT1, GNAO1, VIPR2, TYW5, COL18A1, SLC12A7, EPN2, WDR5, TPPP, OSBP, TNFAIP2, CACNG8, TSPAN5, NF2, OPA3, CAT, PGPEP1, MAP3K3, TMEM242, SRGAP2, SS18, C16orf46,
DENND1A, TRAF3, LSAMP, BUD13, ISX, DUSP4, CHN1, IGFBP2, DPP9, TANGO2, LRIG2, UPRT, DUSP3, FASLG, SLC35F1, GRAMD4, HABP4, PANK4, TP53AIP1, GPAM, PRMT2, SLC17A2, DOK4, VAV2, CFAP61,
CMKLR1, MLXIPL, ACLY, LRP10, GLI4, TTC7A, BCL2, CEP104, LDHD, LORICRIN, ELL, PXT1, SLC4A7, MPPED1, ZNF469, SLC25A34, ZNF275, PCF11, SCRN3, LHFPL3, FBXL16, ULK1, CCDC85C, HCN2, PALM2AKAP2,
ESYT2, PDAP1, SPIRE1, TMEM184A, UBE2H, PHTF2, AP2A2, NIPA1, CLEC18C, NCAPH2, ETV7, SLC6A20, SYNM, RRP15, ADD2, CDC42BPB, KDM2A, ATP2A2, KCNJ12, TMEM214, MIR646HG, PRRC2B, SAPCD2, DICER1, MAP2K2,
CREBL2, METTL2B, SLC22A23, PRELID2, GTF3C3, RBPJL, POU6F1, CYBC1, LRRC38, SBF1, SGPP1, NKPD1, SMG5, ATP1A1, LMBR1, PPIE, HES2, LIMCH1, ELOF1, REEP1, SPATA31C2, ADARB2, ATP11A, BOC, CDC25A,
HTRA2, KLHDC7A, NKX2-8, DYNLT1, FLT3LG, DALRD3, TDP2, EFHD2, SESTD1, ZNF304, DNAJC18, C16orf82, CNR1, CD300LG, SSX2IP, EML6, FOXN3, CES3, MTUS2, B3GNT7, JAKMIP3, SURF4, DAGLA, RPL28, ANXA11,
SETD5, GOPC, PPP1R13B, ATG7, ELFN2, TMPRSS13, MGRN1, SEPTIN8, QKI, STAMBPL1, KIAA0513, FHIP2B, HOXC6, AGER, TNFRSF1B, PLXNA1, ECE1, MIEF2, B4GALT7, KIAA1549, CMPK1, MIDN, GALNT4, CELSR1, CHRNA4,
NANOS2, MAN2B2, NRBP2, KCNAB2, FHIP2A, ELF3, DTNA, GMPR, LBH, CDYL2, SMPD3, CAMSAP1, PEA15, TBCEL, NOB1, KSR1, COMT, COLGALT2, AGPAT4, LYRM4, ADRA2C, CHRNE, TMEM87A, CACFD1, PDCD2,
LRRC2, UST, CACNB2, GATAD2A, ACACB, HILPDA, SAMD4A, PAPSS2, SGMS1, LTBR, PLEKHA6, MAP6D1, HYKK, LRRC32, CD99L2, INS, CHMP7, TRAPPC10, CRTC3, IL17D, ANKRD23, MESP1, GMEB2, UBTF, SYNRG,
ZNF696, PLEKHM2, CNOT6, ADRA2B, C19orf44, MYADML2, PLXND1, ATF5, KIAA0753, DENND5A, LRRC55, OTOF, POC1B-GALNT4, PKNOX2, EEIG1, FNBP1L, HEXA, SPEG, IL13RA1, ADAMTS18, CALN1, GIPC3, NFASC, RALBP1, BCKDHB,
PHKA2, B4GALT6, PECAM1, PEX26, ARHGEF7, LDLRAD4, KBTBD11, RALGPS1, HIP1R, IFNAR1, LOXL3, ZDBF2, WDR1, TSHZ2, UBL3, IER2, CLN5, CSNK2A1, UBA5, KCNG1, EPOP, PDLIM2, SH3BGRL2, PPP1R12B, KLHL2,
LYNX1, EVPLL, TNRC18, SAR1A, RNMT, CDCA3, MAPK1, XIAP, KRT80, BSN, IPO11, GPR20, MYLK4, SERPINA3, AMOTL2, TPD52, RFLNA, SLC22A11, PTPA, CNOT1, RGS6, CLCN5, TBC1D4, MED29, PMEPA1,
RBM47, GATA4, SYT15, BAIAP2L1, TOR1B, ZC3H12C, ZNF827, SLC25A48, RNPS1, BORCS8, PANK1, FAAP100, RELL2, AGO2, BEND4, ZNF765, C6orf132, SH3RF3, CUX1, GAREM2, CCDC92, CORO2B, COL6A2, UBE2L3, DDX28,
OTP, SEPTIN5, NAIF1, ABLIM2, ZXDC, SIRT5, L1CAM, PACS2, COX19, SLTM, NCAN, FBXL7, PML, EPB41L4B, WARS1, PALLD, LDLR, NR1I2, GJD3, PAX2, CLYBL, MCF2L, NDUFB11, IER5L, ESPNL,
PIGQ, SIDT2, TMEM120B, RCC1L, SNAI3, FOXK1, CCDC88C, BCL2L11, ZNRF3, AIFM1, STEAP3, S1PR2, EFNB2, PNMA1, PBRM1, RASSF3, ERF, MAP4K4, TSPEAR, CERS3, CBLN3, ANKRD28, ARC, CAPN15, MBD2,
ANKFY1, JDP2, MIMS1, QRICH2, KRTAP17-1, CALHM1, OLFML2A, PANX2, PRKX, TNFAIP1, ZNF775, SH3PXD2B, OXTR, ATG2B, PIK3R2, KLF8, DNAJA3, DGCR2, UQCC6, GFRA2, CFAP44, UNK, MED15, CNGA2, ZDHHC1,
NADK, DOCK3, IGFBP5, PLEKHM1, RNF213, DHCR7, PRRT1, RBAK, ZFR2, GLG1, SEMA7A, FMNL3, ZNF264, ADCY9, CCDC93, HUS1, RNF207, FBXO41, ADAM19, GRM6, RIN3, CBFA2T3, MARCHF3, PLAC4, DIP2A,
CABLES2, TNN

Gene set: hsa-miR-1250
